WP1262 Aflatoxin B1 metabolism
Mus musculus, miEAA, miRWalk Pathways mature

microRNAs (1):
mmu-miR-96-5p
